XANTHOANGELOL B
Homo sapiens, DGIdb

Targets (5):
- CASP3 (caspase 3): DTC
- GMNN (geminin DNA replication inhibitor): DTC
- SENP6 (SUMO specific peptidase 6): DTC
- SENP7 (SUMO specific peptidase 7): DTC
- SENP8 (SUMO peptidase family member, NEDD8 specific): DTC
